Transcription factor: RPN4 (stress-regulated transcription factor RPN4) (part 2 of 2)
Species: Saccharomyces cerevisiae
Database: TFLink, small- and large-scale evidence

Targets, continued:
NSE5, NSG1, NSG2, NSL1, NSP1, NSR1, NST1, NTC20, NTE1, NTF2, NTG1, NTG2, NTH1, NTH2, NTO1, NTR2, NUD1, NUF2, NUG1, NUM1, NUP1, NUP100, NUP116, NUP120, NUP133,
NUP145, NUP157, NUP159, NUP170, NUP188, NUP2, NUP42, NUP49, NUP57, NUP60, NUP82, NUP84, NUP85, NUR1, NUS1, NUT1, NUT2, NVJ1, NYV1, OAC1, OAF1, OAF3, OAR1, OAZ1, OCA1,
OCA2, OCA4, OCA5, OCA6, OCH1, OCT1, ODC1, ODC2, OGG1, OKP1, OLA1, OLE1, OLI1, OM14, OM45, OMA1, OMS1, OPI1, OPI10, OPI3, OPT1, OPT2, OPY1, OPY2, ORC1,
ORC2, ORC3, ORC4, ORC5, ORC6, ORM1, ORM2, ORT1, OSH2, OSH3, OSH6, OSH7, OSM1, OST1, OST2, OST3, OST4, OST5, OST6, OSW2, OSW7, OTU1, OTU2, OXA1, OXP1,
OXR1, OYE2, OYE3, PAA1, PAB1, PAC1, PAC10, PAC11, PAC2, PAD1, PAF1, PAH1, PAI3, PAL1, PAM1, PAM17, PAM18, PAN1, PAN2, PAN3, PAN5, PAN6, PAP1, PAP2, PAT1,
PAU1, PAU10, PAU11, PAU12, PAU13, PAU14, PAU15, PAU16, PAU17, PAU18, PAU2, PAU20, PAU21, PAU22, PAU23, PAU24, PAU3, PAU4, PAU5, PAU6, PAU7, PAU8, PAU9, PBA1, PBI2,
PBN1, PBP1, PBP2, PBP4, PBS2, PBY1, PCA1, PCD1, PCF11, PCI8, PCK1, PCL1, PCL10, PCL2, PCL5, PCL6, PCL7, PCL8, PCL9, PCM1, PCP1, PCS60, PCT1, PDA1, PDB1,
PDC1, PDC2, PDC5, PDC6, PDE1, PDE2, PDH1, PDI1, PDR1, PDR10, PDR11, PDR12, PDR15, PDR16, PDR17, PDR18, PDR3, PDR5, PDR8, PDS1, PDS5, PDX1, PDX3, PEA2, PEF1,
PEP1, PEP12, PEP3, PEP4, PEP5, PEP7, PEP8, PER1, PER33, PES4, PET100, PET112, PET117, PET122, PET123, PET127, PET130, PET18, PET191, PET20, PET309, PET494, PET54, PET8, PET9,
PEX1, PEX10, PEX11, PEX12, PEX13, PEX14, PEX15, PEX17, PEX18, PEX19, PEX21, PEX22, PEX25, PEX27, PEX28, PEX29, PEX3, PEX30, PEX31, PEX32, PEX34, PEX4, PEX5, PEX6, PEX7,
PEX8, PFA3, PFA4, PFA5, PFF1, PFK1, PFK2, PFK26, PFK27, PFS2, PFY1, PGA1, PGA2, PGA3, PGC1, PGD1, PGI1, PGK1, PGM1, PGM2, PGS1, PHA2, PHB1, PHB2, PHD1,
PHM6, PHM7, PHM8, PHO11, PHO12, PHO13, PHO2, PHO23, PHO3, PHO4, PHO5, PHO8, PHO80, PHO81, PHO84, PHO85, PHO86, PHO87, PHO89, PHO90, PHO91, PHO92, PHR1, PHS1, PIB1,
PIB2, PIC2, PIF1, PIG1, PIG2, PIH1, PIK1, PIL1, PIM1, PIN2, PIN3, PIN4, PIP2, PIR1, PIR3, PIS1, PKC1, PKH1, PKH2, PKH3, PKP1, PKP2, PKR1, PLB1, PLB2,
PLB3, PLC1, PLM2, PLP1, PLP2, PMA1, PMA2, PMC1, PMD1, PMI40, PML1, PML39, PMP1, PMP2, PMP3, PMR1, PMT1, PMT2, PMT3, PMT4, PMT6, PMT7, PMU1, PNC1, PNG1,
PNO1, PNP1, PNS1, PNT1, POA1, POB3, POC4, POF1, POG1, POL1, POL12, POL2, POL3, POL30, POL31, POL32, POL4, POL5, POM152, POM33, POM34, POP1, POP2, POP3, POP4,
POP5, POP6, POP7, POP8, POR1, POR2, POS5, POT1, PPA2, PPE1, PPG1, PPH21, PPM1, PPM2, PPN1, PPQ1, PPS1, PPT1, PPT2, PPX1, PPZ1, PPZ2, PRB1, PRC1, PRD1,
PRE1, PRE10, PRE2, PRE3, PRE4, PRE5, PRE6, PRE7, PRE8, PRE9, PRI1, PRI2, PRK1, PRM1, PRM15, PRM2, PRM3, PRM4, PRM5, PRM6, PRM7, PRM8, PRM9, PRO1, PRO2,
PRO3, PRP11, PRP16, PRP18, PRP19, PRP2, PRP22, PRP24, PRP28, PRP3, PRP31, PRP38, PRP39, PRP4, PRP42, PRP43, PRP45, PRP46, PRP5, PRP6, PRP8, PRP9, PRR1, PRS1, PRS2,
PRS3, PRS4, PRS5, PRT1, PRX1, PRY1, PRY2, PRY3, PSA1, PSD1, PSD2, PSF1, PSF2, PSF3, PSH1, PSK1, PSK2, PSP1, PSP2, PSR1, PSR2, PST1, PST2, PSY2, PSY3,
PSY4, PTA1, PTC1, PTC2, PTC3, PTC4, PTC5, PTC6, PTC7, PTH1, PTH2, PTI1, PTK1, PTK2, PTM1, PTP1, PTP2, PTP3, PTR2, PTR3, PUB1, PUF2, PUF3, PUF4, PUF6,
PUG1, PUN1, PUP1, PUP2, PUP3, PUS1, PUS2, PUS4, PUS5, PUS6, PUS7, PUT1, PUT2, PUT3, PUT4, PWP1, PWP2, PXA1, PXA2, PXL1, PXR1, PYC1, PYC2, PYK2, PZF1,
QCR10, QCR2, QCR6, QCR7, QCR8, QCR9, QDR1, QDR2, QDR3, QNS1, QRI1, QRI5, RAD1, RAD10, RAD16, RAD17, RAD18, RAD2, RAD23, RAD24, RAD27, RAD28, RAD3, RAD30, RAD33,
RAD34, RAD4, RAD5, RAD50, RAD51, RAD52, RAD53, RAD54, RAD6, RAD9, RAI1, RAM1, RAM2, RAP1, RAS1, RAS2, RAT1, RAV1, RAV2, RAX1, RAX2, RBA50, RBD2, RBG1, RBG2,
RBK1, RBL2, RCE1, RCF1, RCF2, RCK1, RCK2, RCL1, RCN1, RCN2, RCO1, RCR1, RCR2, RCY1, RDH54, RDI1, RDL1, RDL2, RDR1, RDS1, RDS2, RDS3, REA1, REB1, REC102,
REC104, REC107, REC114, REC8, RED1, REE1, REF2, REG1, REG2, REH1, REI1, RER1, RER2, RET1, RET2, RET3, REV1, REV3, REV7, REX2, REX3, REX4, RFA1, RFA2, RFA3,
RFC1, RFC3, RFC4, RFC5, RFM1, RFS1, RFT1, RFU1, RFX1, RGA1, RGA2, RGC1, RGD1, RGD2, RGI1, RGI2, RGM1, RGR1, RGS2, RGT1, RGT2, RHB1, RHO1, RHO2, RHO3,
RHO4, RHO5, RIA1, RIB1, RIB2, RIB3, RIB4, RIB5, RIB7, RIC1, RIF1, RIF2, RIM1, RIM101, RIM11, RIM13, RIM15, RIM2, RIM20, RIM21, RIM4, RIM8, RIM9, RIO1, RIO2,
RIP1, RIT1, RIX1, RIX7, RKI1, RKM1, RKM2, RKM3, RKM4, RKM5, RKR1, RLF2, RLI1, RLM1, RLP24, RLP7, RMA1, RMD1, RMD5, RMD6, RMD8, RMD9, RME1, RMI1, RML2,
RMP1, RMR1, RMT2, RNA14, RNA15, RNH201, RNH202, RNH203, RNH70, RNP1, RNQ1, RNR1, RNR2, RNR3, RNR4, RNT1, RNY1, ROD1, ROG1, ROG3, ROK1, ROM2, ROT1, ROT2, ROX1,
ROX3, ROY1, RPA12, RPA135, RPA14, RPA190, RPA34, RPA43, RPA49, RPB10, RPB11, RPB2, RPB3, RPB4, RPB5, RPB7, RPB8, RPB9, RPC10, RPC11, RPC17, RPC19, RPC25, RPC31, RPC34,
RPC37, RPC40, RPC53, RPC82, RPD3, RPE1, RPF1, RPF2, RPG1, RPH1, RPI1, RPL10, RPL11A, RPL11B, RPL12A, RPL12B, RPL13A, RPL13B, RPL14A, RPL14B, RPL15A, RPL15B, RPL16A, RPL16B, RPL17A,
RPL17B, RPL18A, RPL18B, RPL19A, RPL19B, RPL1A, RPL1B, RPL20A, RPL20B, RPL21A, RPL21B, RPL22A, RPL22B, RPL23A, RPL23B, RPL24A, RPL24B, RPL25, RPL26A, RPL26B, RPL27A, RPL27B, RPL28, RPL29, RPL2A,
RPL2B, RPL3, RPL30, RPL31A, RPL31B, RPL32, RPL33A, RPL33B, RPL34A, RPL34B, RPL35A, RPL35B, RPL36A, RPL36B, RPL37A, RPL37B, RPL38, RPL39, RPL40A, RPL40B, RPL41A, RPL41B, RPL42A, RPL42B, RPL43A,
RPL43B, RPL4A, RPL4B, RPL5, RPL6A, RPL6B, RPL7A, RPL7B, RPL8A, RPL8B, RPL9A, RPL9B, RPM2, RPN1, RPN10, RPN11, RPN12, RPN13, RPN14, RPN2, RPN3, RPN4, RPN5, RPN6, RPN7,
RPN8, RPN9, RPO21, RPO26, RPO31, RPO41, RPP0, RPP1, RPP1A, RPP1B, RPP2A, RPP2B, RPR2, RPS0A, RPS0B, RPS10A, RPS10B, RPS11A, RPS11B, RPS12, RPS13, RPS14A, RPS14B, RPS15, RPS16B,
RPS17A, RPS17B, RPS18A, RPS18B, RPS19A, RPS19B, RPS1A, RPS1B, RPS2, RPS20, RPS21A, RPS21B, RPS22A, RPS22B, RPS23A, RPS23B, RPS24A, RPS24B, RPS25A, RPS25B, RPS26A, RPS26B, RPS27A, RPS27B, RPS28A,
RPS28B, RPS29A, RPS29B, RPS3, RPS30A, RPS30B, RPS31, RPS4A, RPS4B, RPS5, RPS6A, RPS6B, RPS7A, RPS7B, RPS8A, RPS8B, RPS9A, RPS9B, RPT1, RPT2, RPT3, RPT4, RPT5, RPT6, RQC1,
RQC2, RRB1, RRD1, RRD2, RRF1, RRG1, RRG7, RRG8, RRG9, RRI2, RRM3, RRN10, RRN11, RRN3, RRN5, RRN6, RRN9, RRP12, RRP14, RRP15, RRP17, RRP3, RRP36, RRP4, RRP40,
RRP42, RRP43, RRP45, RRP46, RRP5, RRP6, RRP7, RRP9, RRS1, RRT1, RRT12, RRT13, RRT14, RRT2, RRT5, RRT6, RRT8, RSA1, RSA3, RSA4, RSB1, RSC1, RSC2, RSC3, RSC30,
RSC4, RSC58, RSC6, RSC8, RSC9, RSE1, RSF1, RSF2, RSM18, RSM19, RSM22, RSM23, RSM24, RSM25, RSM26, RSM27, RSM28, RSM7, RSN1, RSP5, RSR1, RTA1, RTC1, RTC2, RTC3,
RTC4, RTC5, RTC6, RTF1, RTG1, RTG2, RTG3, RTK1, RTN1, RTN2, RTP1, RTR1, RTR2, RTS1, RTS2, RTS3, RTT10, RTT101, RTT102, RTT103, RTT105, RTT106, RTT107, RTT109, RUD3,
RUP1, RVB1, RVB2, RVS161, RVS167, RXT2, RXT3, SAC1, SAC3, SAC6, SAC7, SAD1, SAE2, SAE3, SAF1, SAG1, SAH1, SAK1, SAL1, SAM1, SAM2, SAM3, SAM35, SAM37, SAM4,
SAM50, SAN1, SAP1, SAP155, SAP190, SAP30, SAP4, SAR1, SAS2, SAS3, SAS4, SAS5, SAT4, SAW1, SAY1, SBA1, SBE2, SBE22, SBH1, SBH2, SBP1, SCC2, SCC4, SCD5, SCD6,
SCEI, SCH9, SCJ1, SCL1, SCM4, SCO1, SCO2, SCP1, SCP160, SCS2, SCS22, SCS3, SCS7, SCT1, SCW10, SCW11, SCW4, SCY1, SDA1, SDC1, SDC25, SDH1, SDH2, SDH3, SDH4,
SDH5, SDH6, SDH7, SDH8, SDL1, SDO1, SDP1, SDS22, SDS23, SDS24, SDS3, SDT1, SEA4, SEC1, SEC10, SEC11, SEC12, SEC13, SEC14, SEC15, SEC16, SEC17, SEC18, SEC2, SEC20,
SEC21, SEC22, SEC23, SEC24, SEC26, SEC27, SEC28, SEC3, SEC31, SEC39, SEC4, SEC5, SEC53, SEC59, SEC61, SEC62, SEC63, SEC65, SEC66, SEC7, SEC72, SEC8, SEC9, SED1, SED4,
SED5, SEF1, SEG1, SEG2, SEH1, SEI1, SEM1, SEN1, SEN15, SEN2, SEN34, SEN54, SEO1, SER1, SER2, SER3, SER33, SES1, SET1, SET3, SET5, SEY1, SFA1, SFB3, SFG1,
SFH1, SFH5, SFI1, SFK1, SFL1, SFM1, SFP1, SFT1, SFT2, SGA1, SGD1, SGE1, SGF11, SGF29, SGF73, SGN1, SGO1, SGS1, SGT1, SGT2, SGV1, SHB17, SHC1, SHE1, SHE10,
SHE2, SHE3, SHE4, SHE9, SHG1, SHH3, SHH4, SHM1, SHM2, SHO1, SHP1, SHQ1, SHR3, SHR5, SHS1, SHU1, SHU2, SHY1, SIA1, SIC1, SIF2, SIL1, SIM1, SIN3, SIN4,
SIP1, SIP18, SIP2, SIP3, SIP5, SIR1, SIR3, SIR4, SIS1, SIS2, SIT1, SIT4, SIW14, SIZ1, SKG1, SKG3, SKI2, SKI3, SKI6, SKI7, SKI8, SKM1, SKN1, SKN7, SKO1,
SKP1, SKP2, SKS1, SKT5, SLA1, SLA2, SLC1, SLD2, SLD3, SLD5, SLD7, SLF1, SLG1, SLH1, SLI1, SLI15, SLK19, SLM1, SLM2, SLM3, SLM4, SLM5, SLN1, SLP1, SLS1,
SLT2, SLX1, SLX4, SLX5, SLX8, SLX9, SLY1, SLY41, SMA1, SMA2, SMB1, SMC1, SMC2, SMC3, SMC4, SMC5, SMC6, SMD1, SMD2, SMD3, SME1, SMF1, SMF2, SMF3, SMI1,
SMK1, SML1, SMM1, SMP1, SMP3, SMT3, SMX2, SMX3, SMY1, SMY2, SNA2, SNA3, SNA4, SNC1, SNC2, SND1, SND2, SND3, SNF1, SNF11, SNF12, SNF2, SNF3, SNF4, SNF5,
SNF6, SNF7, SNF8, SNG1, SNL1, SNO1, SNO2, SNO3, SNP1, SNQ2, SNT1, SNT2, SNT309, SNU114, SNU13, SNU23, SNU56, SNU66, SNU71, SNX3, SNX4, SNX41, SNZ1, SNZ2, SNZ3,
SOD1, SOD2, SOF1, SOG2, SOH1, SOK1, SOK2, SOL1, SOL2, SOL3, SOL4, SOM1, SOP4, SOR1, SOR2, SOV1, SPA2, SPB1, SPB4, SPC1, SPC105, SPC110, SPC19, SPC2, SPC24,
SPC25, SPC29, SPC3, SPC34, SPC42, SPC72, SPC97, SPE1, SPE2, SPE3, SPE4, SPF1, SPG1, SPG3, SPG4, SPG5, SPH1, SPI1, SPL2, SPN1, SPO11, SPO12, SPO13, SPO14, SPO16,
SPO19, SPO20, SPO21, SPO22, SPO23, SPO7, SPO71, SPO73, SPO74, SPP1, SPP2, SPP381, SPP382, SPP41, SPR1, SPR3, SPR6, SPS1, SPS100, SPS18, SPS19, SPS22, SPS4, SPT10, SPT14,
SPT15, SPT16, SPT2, SPT20, SPT21, SPT23, SPT3, SPT5, SPT6, SPT7, SPT8, SQS1, SQT1, SRB2, SRB4, SRB5, SRB6, SRB7, SRB8, SRC1, SRF1, SRL1, SRL2, SRL3, SRL4,
SRM1, SRN2, SRO7, SRO77, SRO9, SRP1, SRP101, SRP102, SRP14, SRP21, SRP40, SRP54, SRP68, SRP72, SRT1, SRV2, SRX1, SRY1, SSA1, SSA2, SSA3, SSA4, SSB1, SSB2, SSC1,
SSD1, SSE1, SSE2, SSF1, SSF2, SSH1, SSH4, SSK1, SSK2, SSK22, SSL1, SSL2, SSM4, SSN2, SSN3, SSN8, SSO1, SSO2, SSP1, SSP120, SSP2, SSQ1, SSS1, SST2, SSU1,
SSU72, SSY5, SSZ1, STB1, STB2, STB3, STB4, STB5, STB6, STD1, STE11, STE12, STE13, STE14, STE18, STE2, STE20, STE23, STE24, STE3, STE4, STE5, STE50, STE6, STE7,
STF1, STF2, STH1, STI1, STL1, STM1, STO1, STP1, STP2, STP22, STP3, STP4, STR3, STS1, STT3, STT4, STU1, STU2, STV1, SUA5, SUA7, SUB1, SUB2, SUC2, SUE1,
SUI1, SUI2, SUI3, SUL1, SUL2, SUM1, SUN4, SUP35, SUP45, SUR1, SUR2, SUR7, SUT1, SUT2, SUV3, SVF1, SVL3, SVP26, SVS1, SWA2, SWC3, SWC4, SWC5, SWC7, SWD1,
SWD2, SWD3, SWF1, SWH1, SWI1, SWI3, SWI4, SWI6, SWM1, SWM2, SWP1, SWP82, SWR1, SWS2, SWT1, SWT21, SXM1, SYC1, SYF1, SYF2, SYG1, SYH1, SYM1, SYN8, SYP1,
SYS1, SYT1, TAD1, TAD2, TAD3, TAE1, TAF1, TAF10, TAF11, TAF12, TAF13, TAF14, TAF2, TAF3, TAF4, TAF5, TAF6, TAF8, TAF9, TAH1, TAH11, TAH18, TAL1, TAM41, TAN1,
TAO3, TAP42, TAR1, TAT1, TAT2, TAZ1, TBF1, TBS1, TCA17, TCB1, TCB2, TCB3, TCD1, TCD2, TCM62, TCO89, TCP1, TDA1, TDA10, TDA11, TDA2, TDA3, TDA5, TDA6, TDA7,
TDA8, TDA9, TDH1, TDH2, TDH3, TDP1, TEA1, TEC1, TED1, TEF1, TEF4, TEL1, TEL2, TEM1, TEN1, TES1, TEX1, TFA1, TFA2, TFB1, TFB2, TFB3, TFB4, TFB5, TFC1,
TFC3, TFC4, TFC6, TFC7, TFC8, TFG1, TFG2, TFS1, TGL1, TGL2, TGL4, TGL5, TGS1, THG1, THI11, THI12, THI13, THI2, THI20, THI21, THI22, THI4, THI5, THI6, THI7,
THI72, THI73, THI74, THI80, THO1, THO2, THP1, THP2, THP3, THR1, THR4, THS1, TIF1, TIF3, TIF34, TIF35, TIF4631, TIF4632, TIF5, TIF6, TIM10, TIM11, TIM12, TIM13, TIM17,
TIM18, TIM21, TIM23, TIM44, TIM50, TIM54, TIM8, TIM9, TIP1, TIP20, TIP41, TIR1, TIR2, TIR3, TIR4, TIS11, TKL1, TKL2, TLD1, TLG1, TLG2, TMA10, TMA108, TMA16, TMA17,
TMA19, TMA20, TMA22, TMA46, TMA64, TMA7, TMC1, TMN2, TMN3, TMS1, TMT1, TNA1, TOA1, TOA2, TOD6, TOF1, TOF2, TOK1, TOM1, TOM20, TOM22, TOM40, TOM5, TOM6, TOM7,
TOM70, TOM71, TOP1, TOP2, TOP3, TOR1, TOR2, TOS1, TOS2, TOS3, TOS4, TOS6, TOS8, TPA1, TPC1, TPD3, TPI1, TPK1, TPK2, TPK3, TPM1, TPM2, TPN1, TPO1, TPO2,
TPO3, TPO4, TPO5, TPS1, TPS2, TPS3, TPT1, TRA1, TRE1, TRE2, TRF5, TRI1, TRK1, TRK2, TRL1, TRM10, TRM11, TRM112, TRM12, TRM13, TRM2, TRM3, TRM44, TRM5, TRM7,
TRM732, TRM8, TRM82, TRM9, TRP1, TRP2, TRP3, TRP4, TRP5, TRR1, TRR2, TRS120, TRS20, TRS23, TRS31, TRS33, TRS65, TRS85, TRX1, TRX2, TRX3, TRZ1, TSA1, TSA2, TSC10,
TSC11, TSC13, TSC3, TSL1, TSR1, TSR2, TSR3, TSR4, TTI1, TTI2, TUB1, TUB2, TUB3, TUB4, TUF1, TUL1, TUM1, TUP1, TUS1, TVP15, TVP18, TVP23, TVP38, TWF1, TY1A-A,
TY1A-BL, TY1A-BR, TY1A-DR1, TY1A-DR2, TY1A-DR3, TY1A-DR4, TY1A-DR5, TY1A-DR6, TY1A-ER1, TY1A-ER2, TY1A-GR1, TY1A-GR2, TY1A-GR3, TY1A-H, TY1A-JR1, TY1A-JR2, TY1A-LR2, TY1A-LR3, TY1A-LR4, TY1A-ML1, TY1A-ML2, TY1A-MR1, TY1A-MR2, TY1A-NL1, TY1A-NL2,
TY1A-OL, TY1A-OR, TY1A-PL, TY1A-PR1, TY1A-PR2, TY1A-PR3, TY1B-A, TY1B-BL, TY1B-BR, TY1B-DR1, TY1B-DR3, TY1B-DR4, TY1B-DR5, TY1B-DR6, TY1B-ER1, TY1B-ER2, TY1B-GR1, TY1B-GR2, TY1B-GR3, TY1B-H, TY1B-JR1, TY1B-JR2, TY1B-LR1, TY1B-LR2, TY1B-LR3,
TY1B-ML1, TY1B-ML2, TY1B-MR1, TY1B-MR2, TY1B-NL1, TY1B-NL2, TY1B-OL, TY1B-OR, TY1B-PL, TY1B-PR1, TY1B-PR2, TY1B-PR3, TY2A-C, TY2A-DR1, TY2A-DR2, TY2A-DR3, TY2A-F, TY2A-GR2, TY2A-LR1, TY2A-OR1, TY2A-OR2, TY2B-C, TY2B-DR1, TY2B-DR2, TY2B-DR3,
TY2B-F, TY2B-GR2, TY2B-LR1, TY2B-OR1, TY2B-OR2, TY3A-G, TY3B-G, TY3B-I, TY4A-H, TY4B-H, TY4B-P, TY5A, TY5B, TYE7, TYR1, TYS1, TYW1, TYW3, UAF30, UBA1, UBA2, UBA3, UBA4, UBC1, UBC11,
UBC12, UBC13, UBC4, UBC5, UBC6, UBC7, UBC8, UBC9, UBI4, UBP1, UBP10, UBP11, UBP12, UBP13, UBP14, UBP15, UBP16, UBP2, UBP3, UBP5, UBP6, UBP7, UBP8, UBR1, UBR2,
UBS1, UBX2, UBX3, UBX4, UBX5, UBX6, UBX7, UFD1, UFD2, UFD4, UFE1, UFO1, UGA1, UGA2, UGA3, UGA4, UGO1, UGP1, UGX2, UIP3, UIP4, UIP5, ULA1, ULI1, ULP1,
ULP2, ULS1, UME1, UME6, UMP1, UNG1, UPC2, UPF3, UPS1, UPS2, UPS3, URA1, URA10, URA2, URA3, URA4, URA5, URA6, URA7, URA8, URB2, URC2, URE2, URH1, URK1,
URM1, URN1, USA1, USB1, USE1, USV1, UTH1, UTP10, UTP11, UTP13, UTP14, UTP15, UTP18, UTP20, UTP21, UTP22, UTP23, UTP25, UTP30, UTP4, UTP5, UTP6, UTP7, UTP8, UTP9,
UTR1, UTR2, UTR4, UTR5, VAB2, VAC14, VAC17, VAC8, VAM10, VAM3, VAM6, VAM7, VAN1, VAR1, VAS1, VBA1, VBA2, VBA3, VBA4, VBA5, VEL1, VFA1, VHC1, VHR1, VHR2,
VHS1, VHS2, VHS3, VHT1, VID22, VID24, VID27, VID28, VID30, VIK1, VIP1, VMA1, VMA10, VMA11, VMA13, VMA16, VMA2, VMA21, VMA22, VMA3, VMA4, VMA5, VMA6, VMA7, VMA8,
VMA9, VMR1, VMS1, VNX1, VOA1, VPH1, VPH2, VPS1, VPS13, VPS15, VPS16, VPS17, VPS20, VPS21, VPS24, VPS25, VPS27, VPS28, VPS29, VPS3, VPS30, VPS33, VPS34, VPS35, VPS36,
VPS38, VPS4, VPS45, VPS5, VPS51, VPS52, VPS53, VPS54, VPS55, VPS60, VPS62, VPS63, VPS64, VPS65, VPS68, VPS69, VPS70, VPS71, VPS72, VPS73, VPS74, VPS75, VPS8, VPS9, VRG4,
VRP1, VTA1, VTC1, VTC2, VTC3, VTC4, VTH1, VTH2, VTI1, VTS1, WAR1, WBP1, WHI2, WHI3, WHI4, WHI5, WRS1, WSC2, WSC3, WSC4, WSS1, WTM1, WTM2, WWM1, XBP1,
XDJ1, XKS1, XPT1, XRN1, XRS2, XYL2, YAF9, YAH1, YAK1, YAP1, YAP1801, YAP1802, YAP3, YAP5, YAP6, YAP7, YAR1, YAT1, YAT2, YBP1, YBP2, YBT1, YCF1, YCG1, YCH1,
YCK1, YCK2, YCK3, YCP4, YCS4, YCT1, YDC1, YDJ1, YEA4, YEA6, YEF1, YEF3, YEH1, YEH2, YEL1, YEN1, YET1, YET2, YET3, YFH1, YFH7, YFT2, YGK3, YGP1, YHB1,
YHC1, YHI9, YHK8, YHM2, YHP1, YIA6, YIF1, YIG1, YIH1, YIM1, YIP1, YIP3, YIP4, YIP5, YJR084W, YJU2, YJU3, YKE2, YKE4, YKT6, YKU70, YKU80, YLF2, YLH47, YMC1,
YMC2, YMD8, YME1, YME2, YML6, YND1, YNG1, YNG2, YNK1, YOP1, YOR1, YOS1, YOS9, YOX1, YPC1, YPD1, YPI1, YPK1, YPK2, YPK3, YPK9, YPP1, YPQ1, YPQ2, YPR1,
YPS1, YPS3, YPS5, YPS6, YPS7, YPT1, YPT10, YPT11, YPT31, YPT32, YPT35, YPT52, YPT53, YPT6, YPT7, YRA1, YRA2, YRB1, YRB2, YRB30, YRF1-1, YRF1-2, YRF1-3, YRF1-4, YRF1-5,
YRF1-6, YRF1-7, YRF1-8, YRM1, YRO2, YRR1, YSA1, YSC83, YSC84, YSH1, YSP2, YSP3, YSR3, YSW1, YSY6, YTA12, YTA6, YTA7, YTH1, YTM1, YTP1, YUH1, YUR1, YVC1, YVH1,
ZAP1, ZDS1, ZDS2, ZEO1, ZIM17, ZIP1, ZIP2, ZPR1, ZPS1, ZRC1, ZRG17, ZRG8, ZRT1, ZRT2, ZRT3, ZTA1, ZUO1, ZWF1
